Organism: Homo sapiens
Source: Enrichr library Orphanet Augmented 2021
Set type: genes associated with a disease
Resource: http://www.orphadata.org/

Genes (101):
- D2HGDH (D-2-hydroxyglutarate dehydrogenase)
- SCAND2P (SCAN domain containing 2 pseudogene)
- C15orf40 (chromosome 15 open reading frame 40)
- SZT2 (SZT2 subunit of KICSTOR complex)
- TMEM120B (transmembrane protein 120B)
- KLHDC4 (kelch domain containing 4)
- CDK5RAP3 (CDK5 regulatory subunit associated protein 3)
- LMBR1L (limb development membrane protein 1 like)
- MAMDC4 (MAM domain containing 4)
- INTS11 (integrator complex subunit 11)
- NEIL1 (nei like DNA glycosylase 1)
- GAK (cyclin G associated kinase)
- PACS2 (phosphofurin acidic cluster sorting protein 2)
- EME2 (essential meiotic structure-specific endonuclease subunit 2)
- TRPV1 (transient receptor potential cation channel subfamily V member 1)
- WDR90 (WD repeat domain 90)
- AHSA2P (activator of HSP90 ATPase homolog 2, pseudogene)
- MROH1 (maestro heat like repeat family member 1)
- ANKZF1 (ankyrin repeat and zinc finger peptidyl tRNA hydrolase 1)
- FAM193B (family with sequence similarity 193 member B)
- GGA1 (golgi associated, gamma adaptin ear containing, ARF binding protein 1)
- ARFRP1 (ARF related protein 1)
- GIGYF1 (GRB10 interacting GYF protein 1)
- TUBGCP6 (tubulin gamma complex component 6)
- STK25 (serine/threonine kinase 25)
- EXD3 (exonuclease 3'-5' domain containing 3)
- ACAP3 (ArfGAP with coiled-coil, ankyrin repeat and PH domains 3)
- MIB2 (MIB E3 ubiquitin protein ligase 2)
- HEMK1 (HemK methyltransferase 1, mitochondrial release factors N(5)-glutamine)
- TRAPPC12 (trafficking protein particle complex subunit 12)
- NSUN5P1 (NSUN5 pseudogene 1)
- PKD1P6 (polycystin 1, transient receptor potential channel interacting pseudogene 6)
- UBAP1L (ubiquitin associated protein 1 like)
- TRIM41 (tripartite motif containing 41)
- CROCC (ciliary rootlet coiled-coil, rootletin)
- NPIPA1 (nuclear pore complex interacting protein family member A1)
- CIAO3 (cytosolic iron-sulfur assembly component 3)
- SLC27A1 (solute carrier family 27 member 1)
- WDR59 (WD repeat domain 59)
- CDK10 (cyclin dependent kinase 10)
- CROCCP3 (CROCC pseudogene 3)
- ZNF500 (zinc finger protein 500)
- DNASE1 (deoxyribonuclease 1)
- ASPSCR1 (ASPSCR1 tether for SLC2A4, UBX domain containing)
- FLYWCH1 (FLYWCH-type zinc finger 1)
- NADSYN1 (NAD synthetase 1)
- ACAD10 (acyl-CoA dehydrogenase family member 10)
- CSAD (cysteine sulfinic acid decarboxylase)
- L3MBTL1 (L3MBTL histone methyl-lysine binding protein 1)
- ANKS3 (ankyrin repeat and sterile alpha motif domain containing 3)
- MZF1 (myeloid zinc finger 1)
- SH2B1 (SH2B adaptor protein 1)
- GATD1 (glutamine amidotransferase class 1 domain containing 1)
- EP400P1 (EP400 pseudogene 1)
- SFSWAP (splicing factor SWAP)
- MAU2 (MAU2 sister chromatid cohesion factor)
- FCSK (fucose kinase)
- ZFTRAF1 (zinc finger TRAF-type and ring finger containing 1)
- PCSK7 (proprotein convertase subtilisin/kexin type 7)
- PILRB (paired immunoglobin like type 2 receptor beta)
- WASH6P (WASP family homolog 6, pseudogene)
- ACSF3 (acyl-CoA synthetase family member 3)
- CAPN10 (calpain 10)
- PPP6R2 (protein phosphatase 6 regulatory subunit 2)
- PHYKPL (5-phosphohydroxy-L-lysine phospho-lyase)
- NUMA1 (nuclear mitotic apparatus protein 1)
- ENGASE (endo-beta-N-acetylglucosaminidase)
- RBM6 (RNA binding motif protein 6)
- RBM5 (RNA binding motif protein 5)
- HEXD (hexosaminidase D)
- PLEKHM1P1 (pleckstrin homology and RUN domain containing M1 pseudogene 1)
- NISCH (nischarin)
- DIP2A (DIP2 acetate--CoA ligase A)
- TAF1C (TATA-box binding protein associated factor, RNA polymerase I subunit C)
- CENATAC (centrosomal AT-AC splicing factor)
- EHMT1 (euchromatic histone lysine methyltransferase 1)
- SUGP2 (SURP and G-patch domain containing 2)
- SGSM2 (small G protein signaling modulator 2)
- LENG8 (leukocyte receptor cluster member 8)
- ING5 (inhibitor of growth family member 5)
- FHIP2B (FHF complex subunit HOOK interacting protein 2B)
- SLC12A9 (solute carrier family 12 member 9)
- BRF1 (BRF1 general transcription factor IIIB subunit)
- PPP1R37 (protein phosphatase 1 regulatory subunit 37)
- MAPK8IP3 (mitogen-activated protein kinase 8 interacting protein 3)
- MAN2C1 (mannosidase alpha class 2C member 1)
- SPPL2B (signal peptide peptidase like 2B)
- AP000347
- TTLL3 (tubulin tyrosine ligase like 3)
- LUC7L (LUC7 like)
- PKD1 (polycystin 1, transient receptor potential channel interacting)
- SFI1 (SFI1 centrin binding protein)
- CCNL2 (cyclin L2)
- TNK2 (tyrosine kinase non receptor 2)
- TCF25 (TCF25 ribosome quality control complex subunit)
- SPG7 (SPG7 matrix AAA peptidase subunit, paraplegin)
- MAVS (mitochondrial antiviral signaling protein)
- CCDC57 (coiled-coil domain containing 57)
- SNRNP70 (small nuclear ribonucleoprotein U1 subunit 70)
- MUM1
- ZNF276 (zinc finger protein 276)

Gene set: Primary lateral sclerosis ORPHA:35689
